MOK (MOK protein kinase)
Homo sapiens, PTMsigDB

Category: kinase substrate sites from in vitro kinase-to-phosphosite screens

Substrates and sites (72):
- CTTN (cortactin): T399; T401
- GSS (glutathione synthetase): S415
- PKN2 (protein kinase N2): T121; T124
- EMD (emerin): S171
- MOK (MOK protein kinase): S320; S373
- BCLAF1 (BCL2 associated transcription factor 1): S295
- RNASEH2A (ribonuclease H2 subunit A): S18
- STRIP1 (striatin interacting protein 1): S335; S341
- NUCLEOLIN (nucleolin multifunctional protein): S563
- DDI2 (DDI proteasomal shuttling factor 2): T104
- SHMT2 (serine hydroxymethyltransferase 2): T399
- ZC3HC1 (zinc finger C3HC-type containing 1): S370
- ZRANB2 (zinc finger RANBP2-type containing 2): S307
- CHERP (calcium homeostasis endoplasmic reticulum protein): S823
- DSP (desmoplakin): S2825
- GIGYF2 (GRB10 interacting GYF protein 2): S236
- TRA2B (transformer 2 beta homolog): T101
- PURB (purine rich element binding protein B): S23
- KLHDC4 (kelch domain containing 4): S62
- PDE12 (phosphodiesterase 12): T236
- CLTC (clathrin heavy chain): S67
- MYBBP1A (MYB binding protein 1a): T1161
- FTSJ3 (FtsJ RNA 2'-O-methyltransferase 3): T573
- NUMA1 (nuclear mitotic apparatus protein 1): S1862
- LSR (lipolysis stimulated lipoprotein receptor): S209
- IFI27L1 (interferon alpha inducible protein 27 like 1): S5
- RPS6KA3 (ribosomal protein S6 kinase A3): S715
- BCL7C (BAF chromatin remodeling complex subunit BCL7C): S126
- HNRNPU (heterogeneous nuclear ribonucleoprotein U): S252
- CEP43 (centrosomal protein 43): S160
- Q9H3K6: T76
- AGPS (alkylglycerone phosphate synthase): S65
- EIF3J (eukaryotic translation initiation factor 3 subunit J): T33
- UBA1 (ubiquitin like modifier activating enzyme 1): S980
- MYH9 (myosin heavy chain 9): S1892
- PDIA6 (protein disulfide isomerase family A member 6): S227
- BET1L (Bet1 golgi vesicular membrane trafficking protein like): S9
- TRIM28 (tripartite motif containing 28): T415
- HNRNPA3 (heterogeneous nuclear ribonucleoprotein A3): S334
- PRRC2C (proline rich coiled-coil 2C): T2682
- EIF1AD (eukaryotic translation initiation factor 1A domain containing): T33
- RCC2 (regulator of chromosome condensation 2): T20
- STAT3 (signal transducer and activator of transcription 3): S691
- WNK1 (WNK lysine deficient protein kinase 1): S1014
- FAM120A (family with sequence similarity 120 member A): T945
- HNRNPD (heterogeneous nuclear ribonucleoprotein D): T193
- TP53BP1 (tumor protein p53 binding protein 1): S1353
- H3-5 (H3.5 histone): T45
- SRRM2 (serine/arginine repetitive matrix 2): S2694
- ATN1 (atrophin 1): S101
- RPL27 (ribosomal protein L27): S39
- HDGFL2 (HDGF like 2): S652
- TARDBP (TAR DNA binding protein): S176
- HSPA8 (heat shock protein family A (Hsp70) member 8): T222
- KHDRBS1 (KH RNA binding domain containing, signal transduction associated 1): S35
- BOLA1 (bolA family member 1): S81
- EIF4B (eukaryotic translation initiation factor 4B): T205
- HNRNPA2B1 (heterogeneous nuclear ribonucleoprotein A2/B1): S199; S341
- GLCCI1 (glucocorticoid induced 1): T350
- WAPL (WAPL cohesin release factor): S221
- EEF1D (eukaryotic translation elongation factor 1 delta): S37; S37
- DFFA (DNA fragmentation factor subunit alpha): S28
- CHAF1B (chromatin assembly factor 1 subunit B): S410
- SNW1 (SNW domain containing 1): S224
- CNOT12 (CCR4-NOT transcription complex subunit 12): S983; S695
- CAMSAP2 (calmodulin regulated spectrin associated protein family member 2): S1294
- SMC4 (structural maintenance of chromosomes 4): S22
- IRGQ (immunity related GTPase Q): S44
- TJP1 (tight junction protein 1): S912
- LARP4 (La ribonucleoprotein 4): S523
- SND1 (staphylococcal nuclease and tudor domain containing 1): S781
- NAPRT (nicotinate phosphoribosyltransferase): S500
